# Immature dendritic cell, Bone marrow

Organism: Mus musculus
Source: CellMarker 2.0
Tissue: Bone marrow
Condition: normal

Marker genes (5):
- Cd74 (CD74 antigen (invariant polypeptide of major histocompatibility complex, class II antigen-associated)): single-cell sequencing (PMID 27984734)
- Cd86 (CD86 antigen): single-cell sequencing (PMID 27984734)
- Cst3 (cystatin C): single-cell sequencing (PMID 27984734)
- H2-Ab1 (histocompatibility 2, class II antigen A, beta 1): single-cell sequencing (PMID 27984734)
- H2-Eb1 (histocompatibility 2, class II antigen E beta): single-cell sequencing (PMID 27984734)

Cell Ontology: CL:0000451
Papers: Dissecting Immune Circuits by Linking CRISPR-Pooled Screens with Single-Cell RNA-Seq. Cell 2016 (PMID 27984734)
